Hip dysplasia
Homo sapiens, Human Phenotype Ontology gene annotations

The presence of developmental dysplasia of the hip.

Identifier: HP:0001385
Synonyms: Congenital hip dysplasia; DDH; Developmental dysplasia of the hip
Parent terms: is a Abnormal hip bone morphology
Child terms with annotated genes: Congenital hip dislocation (86)

Genes with this phenotype in their diseases (195):
- PIEZO2: arthrogryposis, distal, with impaired proprioception and touch (OMIM:617146)
- BPNT2: chondrodysplasia with joint dislocations, gPAPP type (OMIM:614078, 1/4)
- SLC13A1: hyposulfatemia with skeletal dysplasia (OMIM:621654, 1/1)
- SPEN: 1p36 deletion syndrome (ORPHA:1606, occasional)
- TRPM3: neurodevelopmental disorder with hypotonia, dysmorphic facies, and skeletal anomalies, with or without seizures (OMIM:620224, 1/8)
- LUZP1 (leucine zipper protein 1): 1p36 deletion syndrome (ORPHA:1606, occasional)
- TTN: Classic multiminicore myopathy (ORPHA:324604, occasional)
- ATAD3A: Ocular anomalies-axonal neuropathy-developmental delay syndrome (ORPHA:496790, occasional); Harel-Yoon syndrome (OMIM:617183, 1/8)
- EXT1: Trichorhinophalangeal syndrome type 2 (ORPHA:502, occasional)
- PIGL: Hyperphosphatasia-intellectual disability syndrome (ORPHA:247262, occasional)
- B3GALT6 (beta-1,3-galactosyltransferase 6): B3GALT6-related spondylodysplastic Ehlers-Danlos syndrome (ORPHA:536467, frequent); Ehlers-Danlos syndrome, spondylodysplastic type, 2 (OMIM:615349, 4/10)
- SLC2A10: Arterial tortuosity syndrome (ORPHA:3342, occasional)
- SRCAP: Floating-Harbor syndrome (ORPHA:2044, occasional); Floating-Harbor syndrome (OMIM:136140, 1/9)
- RERE (arginine-glutamic acid dipeptide repeats): 1p36 deletion syndrome (ORPHA:1606, occasional); neurodevelopmental disorder with or without anomalies of the brain, eye, or heart (OMIM:616975, 1/10); RERE-related neurodevelopmental syndrome (ORPHA:494344, occasional)
- FLNA: Melnick-Needles syndrome (OMIM:309350, 1/1)
- MRPS25: combined oxidative phosphorylation deficiency 50 (OMIM:619025, 1/1)
- MBD5 (methyl-CpG binding domain protein 5): 2q23.1 microdeletion syndrome (ORPHA:228402, occasional); intellectual developmental disorder, autosomal dominant 1 (OMIM:156200, 1/2)
- BAP1: Kury-Isidor syndrome (OMIM:619762, 1/11)
- IPO8: VISS syndrome (OMIM:619472, 1/9)
- HDAC8: Cornelia de Lange syndrome (ORPHA:199, occasional)
- SIL1: Marinesco-Sjögren syndrome (ORPHA:559, frequent)
- EP300: Rubinstein-Taybi syndrome due to EP300 haploinsufficiency (ORPHA:353284, occasional)
- ATN1: congenital hypotonia, epilepsy, developmental delay, and digital anomalies (OMIM:618494, 1/8)
- PGAP3: Hyperphosphatasia-intellectual disability syndrome (ORPHA:247262, occasional)
- MKRN3: Prader-Willi syndrome (OMIM:176270, 27/90)
- ZBTB20: Primrose syndrome (OMIM:259050, 4/8)
- KDM3B: Diets-Jongmans syndrome (OMIM:618846, 1/16)
- SNORD115-1: Prader-Willi syndrome (OMIM:176270, 27/90)
- TBX4: Familial clubfoot due to 17q23.1q23.2 microduplication (ORPHA:238578, occasional); Coxopodopatellar syndrome (ORPHA:1509, frequent)
- PRDM16: 1p36 deletion syndrome (ORPHA:1606, occasional)
- SETBP1: intellectual developmental disorder, autosomal dominant 29 (OMIM:616078, 1/6)
- KCNAB2: 1p36 deletion syndrome (ORPHA:1606, occasional)
- SMC3 (structural maintenance of chromosomes 3): Cornelia de Lange syndrome (ORPHA:199, occasional)
- PRKCZ: 1p36 deletion syndrome (ORPHA:1606, occasional)
- RAD21: Cornelia de Lange syndrome (ORPHA:199, occasional); Trichorhinophalangeal syndrome type 2 (ORPHA:502, occasional)
- UBE4B: 1p36 deletion syndrome (ORPHA:1606, occasional)
- NUP85: Seckel syndrome (ORPHA:808, frequent)
- LTBP3: Geleophysic dysplasia (ORPHA:2623, occasional)
- VPS33B (VPS33B late endosome and lysosome associated): arthrogryposis, renal dysfunction, and cholestasis 1 (OMIM:208085)
- GLI3: Isolated tibial hemimelia (ORPHA:93322, occasional)
- NSD2: Wolf-Hirschhorn syndrome (OMIM:194190, occasional)
- RBBP8: Seckel syndrome (ORPHA:808, frequent)
- ATR: Seckel syndrome (ORPHA:808, frequent)
- ATP7A: Occipital horn syndrome (ORPHA:198, occasional)
- PWAR1: Prader-Willi syndrome (OMIM:176270, 27/90)
- GABRD: 1p36 deletion syndrome (ORPHA:1606, occasional)
- GNPTAB: mucolipidosis type II (OMIM:252500, 1/7)
- FZD2: Autosomal dominant Robinow syndrome (ORPHA:3107, occasional)
- WDR26: Intellectual disability-seizures-abnormal gait-facial dysmorphism syndrome (ORPHA:513456, occasional)
- RBSN: congenital myelofibrosis with anemia, neutropenia, developmental delay, and ocular abnormalities (OMIM:620939, 3/3)
- FBN1: Geleophysic dysplasia (ORPHA:2623, occasional)
- GNPNAT1: rhizomelic dysplasia, Ain-Naz type (OMIM:619598, 2/2)
- OCA2 (OCA2 melanosomal transmembrane protein): Prader-Willi syndrome due to maternal uniparental disomy of chromosome 15 (ORPHA:98754, occasional); Prader-Willi syndrome due to paternal deletion of 15q11q13 type 2 (ORPHA:177904, occasional); Prader-Willi syndrome due to paternal deletion of 15q11q13 type 1 (ORPHA:177901, occasional)
- ARID2: Coffin-Siris syndrome 6 (OMIM:617808, 1/1)
- CTCF: CTCF-related neurodevelopmental disorder (OMIM:615502, 2/46)
- HIVEP2 (HIVEP zinc finger 2): intellectual developmental disorder, autosomal dominant 43 (OMIM:616977, 2/4)
- PRIM1: primordial dwarfism-immunodeficiency-lipodystrophy syndrome (OMIM:620005, 1/5)
- UBA2: ACCES syndrome (OMIM:619959, 1/1)
- GLB1: mucopolysaccharidosis type 4B (OMIM:253010, 2/9)
- HOXA11: Radio-ulnar synostosis-amegakaryocytic thrombocytopenia syndrome (ORPHA:71289, occasional)
- POLR3A: Wiedemann-Rautenstrauch syndrome (ORPHA:3455, frequent)
- SHPK: Isolated sedoheptulokinase deficiency (ORPHA:440713, frequent)
- UNC45A: osteootohepatoenteric syndrome (OMIM:619377, 1/4)
- CEP295: Seckel syndrome (ORPHA:808, frequent)
- PIGW: Hyperphosphatasia-intellectual disability syndrome (ORPHA:247262, occasional)
- PLK4: Seckel syndrome (ORPHA:808, frequent)
- PGAP2: Hyperphosphatasia-intellectual disability syndrome (ORPHA:247262, occasional)
- COL1A2: Arthrochalasia Ehlers-Danlos syndrome (ORPHA:1899, very frequent)
- CPLX1: Wolf-Hirschhorn syndrome (OMIM:194190, occasional)
- ARSB: mucopolysaccharidosis type 6 (OMIM:253200, 15/28)
- LGI3: intellectual developmental disorder with muscle tone abnormalities and distal skeletal defects (OMIM:620007, 1/16)
- LMNA: Atypical Werner syndrome (ORPHA:79474, occasional)
- CPAP: Seckel syndrome (ORPHA:808, frequent)
- NRCAM: neurodevelopmental disorder with neuromuscular and skeletal abnormalities (OMIM:619833, 3/9)
- CREBBP: Menke-Hennekam syndrome 1 (OMIM:618332, 3/24); Menke-Hennekam syndrome (ORPHA:592574, occasional); Rubinstein-Taybi syndrome due to CREBBP mutations (ORPHA:353277, occasional)
- NPAP1: Prader-Willi syndrome (OMIM:176270, 27/90)
- CCDC47: trichohepatoneurodevelopmental syndrome (OMIM:618268, 3/3)
- UMPS: Hereditary orotic aciduria (ORPHA:30, frequent)
- VIPAS39: arthrogryposis, renal dysfunction, and cholestasis 2 (OMIM:613404)
- CCDC8: 3M syndrome 3 (OMIM:614205, 2/6)
- PIGV: Hyperphosphatasia-intellectual disability syndrome (ORPHA:247262, occasional)
- GDF5 (growth differentiation factor 5): Angel-shaped phalango-epiphyseal dysplasia (ORPHA:63442, frequent)
- GTPBP2: Jaberi-Elahi syndrome (OMIM:617988, 2/3)
- LEF1: Ectodermal dysplasia 17 with or without limb malformations (OMIM:621224, 1/12)
- DNA2: Seckel syndrome (ORPHA:808, frequent)
- NSMCE2: Seckel syndrome (ORPHA:808, frequent)
- WDR19: cranioectodermal dysplasia 4 (OMIM:614378, 2/2)
- SMC1A: developmental and epileptic encephalopathy, 85, with or without midline brain defects (OMIM:301044, 2/11); Cornelia de Lange syndrome (ORPHA:199, occasional)
- SELENON: Classic multiminicore myopathy (ORPHA:324604, occasional)
- PPP2R1A: Houge-Janssens syndrome 2 (OMIM:616362, 1/5); Houge-Janssens syndrome type 2 (ORPHA:457284, occasional)
- LETM1: Wolf-Hirschhorn syndrome (OMIM:194190, occasional)
- EXTL3: immunoskeletal dysplasia with neurodevelopmental abnormalities (OMIM:617425, 1/3)
- KANSL1: Koolen-de Vries syndrome (OMIM:610443, frequent)
- TRAIP (TRAF interacting protein): Seckel syndrome (ORPHA:808, frequent)
- HERC2: Prader-Willi syndrome (OMIM:176270, 27/90)
- SH3PXD2B: Frank-Ter Haar syndrome (OMIM:249420)
- DPYSL5: Ritscher-Schinzel syndrome 4 (OMIM:619435, 1/8)
- WHCR: Wolf-Hirschhorn syndrome (OMIM:194190, occasional)
- SNHG14: Prader-Willi syndrome (OMIM:176270, 27/90)
- FARS2: Autosomal recessive spastic paraplegia type 77 (ORPHA:466722, occasional)
- GMNN: Meier-Gorlin syndrome 6 (OMIM:616835)
- FGFRL1: Wolf-Hirschhorn syndrome (OMIM:194190, occasional)
- RAB11B (RAB11B, member RAS oncogene family): neurodevelopmental disorder with ataxic gait, absent speech, and decreased cortical white matter (OMIM:617807, 4/5)
- HNRNPK: Neurodevelopmental disorder-craniofacial dysmorphism-cardiac defect-skeletal anomalies syndrome due to a point mutation (ORPHA:453504, frequent); Au-Kline syndrome (OMIM:616580, 1/2); Neurodevelopmental disorder-craniofacial dysmorphism-cardiac defect-skeletal anomalies syndrome due to 9q21.3 microdeletion (ORPHA:352665, frequent)
- PCNT: Seckel syndrome (ORPHA:808, frequent)
- SMARCA2: blepharophimosis-impaired intellectual development syndrome (OMIM:619293, 2/14)
- MMP13: Metaphyseal chondrodysplasia, Spahr type (ORPHA:2501, very frequent)
- ATP6V1A: autosomal recessive cutis laxa type 2D (OMIM:617403, 1/3)
- USP7: Hao-Fountain syndrome due to 16p13.2 microdeletion (ORPHA:500055, occasional)
- SLC26A2 (solute carrier family 26 member 2): multiple epiphyseal dysplasia type 4 (OMIM:226900); Multiple epiphyseal dysplasia type 4 (ORPHA:93307, occasional); Diastrophic dysplasia (ORPHA:628, frequent)
- THOC2: X-linked intellectual disability-short stature-overweight syndrome (ORPHA:457240, occasional)
- PDPN: 1p36 deletion syndrome (ORPHA:1606, occasional)
- MAGEL2: Prader-Willi syndrome due to maternal uniparental disomy of chromosome 15 (ORPHA:98754, occasional); Prader-Willi syndrome (OMIM:176270, 27/90); Prader-Willi syndrome due to paternal deletion of 15q11q13 type 2 (ORPHA:177904, occasional); 2 more
- ZNF469: Brittle cornea syndrome (ORPHA:90354, occasional)
- HNRNPR: neurodevelopmental disorder with dysmorphic facies and skeletal and brain abnormalities (OMIM:620073, 1/4)
- DVL1: Autosomal dominant Robinow syndrome (ORPHA:3107, occasional)
- SKI: 1p36 deletion syndrome (ORPHA:1606, occasional)
- KMT2D: Kabuki syndrome 1 (OMIM:147920, 3/3)
- PPP2R3C: gonadal dysgenesis, dysmorphic facies, retinal dystrophy, and myopathy (OMIM:618419, 1/4)
- NIPBL: Cornelia de Lange syndrome (ORPHA:199, occasional)
- ATP1A3: developmental and epileptic encephalopathy 99 (OMIM:619606, 2/16)
- COMP: Multiple epiphyseal dysplasia type 1 (ORPHA:93308, frequent)
- MED12: blepharophimosis - intellectual disability syndrome, MKB type (OMIM:300895, 1/5)
- NDN: Prader-Willi syndrome due to maternal uniparental disomy of chromosome 15 (ORPHA:98754, occasional); Prader-Willi syndrome due to paternal deletion of 15q11q13 type 2 (ORPHA:177904, occasional); Prader-Willi syndrome due to paternal deletion of 15q11q13 type 1 (ORPHA:177901, occasional)
- RNF13 (ring finger protein 13): developmental and epileptic encephalopathy, 73 (OMIM:618379, 1/3); RNF13-related severe early-onset epileptic encephalopathy (ORPHA:544503, occasional)
- SLC35A3: Autism spectrum disorder-epilepsy-arthrogryposis syndrome (ORPHA:370943, occasional)
- PHIP: PHIP-related behavioral problems-intellectual disability-obesity-dysmorphic features syndrome (OMIM:617991, 1/3)
- EBF3: Distal deletion 10q syndrome (ORPHA:96148, very rare)
- PIGO: Hyperphosphatasia-intellectual disability syndrome (ORPHA:247262, occasional)
- MMP23B: 1p36 deletion syndrome (ORPHA:1606, occasional)
- SNRPN: Prader-Willi syndrome due to maternal uniparental disomy of chromosome 15 (ORPHA:98754, occasional); Prader-Willi syndrome due to paternal deletion of 15q11q13 type 2 (ORPHA:177904, occasional); Prader-Willi syndrome due to paternal deletion of 15q11q13 type 1 (ORPHA:177901, occasional)
- PWRN1 (Prader-Willi region non-protein coding RNA 1): Prader-Willi syndrome (OMIM:176270, 27/90)
- GLE1: lethal arthrogryposis-anterior horn cell disease syndrome (OMIM:611890)
- ARSK: mucopolysaccharidosis, type 10 (OMIM:619698, 4/4)
- COL9A2: epiphyseal dysplasia, multiple, 2 (OMIM:600204, 1/4)
- SH3TC2: Charcot-Marie-Tooth disease type 4C (ORPHA:99949, occasional)
- ACVR1: Fibrodysplasia ossificans progressiva (ORPHA:337, frequent)
- BICD2: BICD2-related autosomal dominant childhood-onset proximal spinal muscular atrophy (ORPHA:363454, occasional); autosomal dominant childhood-onset proximal spinal muscular atrophy with contractures (OMIM:615290, 5/18)
- DVL3: Autosomal dominant Robinow syndrome (ORPHA:3107, occasional)
- SIM1: SIM1-related Prader-Willi-like syndrome (ORPHA:398079, occasional)
- TRAPPC11: autosomal recessive limb-girdle muscular dystrophy type R18 (OMIM:615356, 3/8)
- MARK2: autosomal dominant intellectual developmental disorder 76 (OMIM:621285, 1/27)
- TRIM33: Developmental Dysplasia of the Hip 4 (OMIM:621311, 4/4)
- NGLY1: Alacrimia-choreoathetosis-liver dysfunction syndrome (ORPHA:404454, occasional)
- TAF1: intellectual developmental disorder, X-linked, syndromic 33 (OMIM:300966, 1/3)
- TET3: Beck-Fahrner syndrome (OMIM:618798, 1/7)
- BRD4: Cornelia de Lange syndrome 6 (OMIM:620568, 2/2); Cornelia de Lange syndrome (ORPHA:199, occasional)
- NFIX: 19p13.3 microduplication syndrome (ORPHA:447980, occasional); Marshall-Smith syndrome (OMIM:602535, 1/2)
- COL1A1: osteogenesis imperfecta type 1 (OMIM:166200, 1/1); Arthrochalasia Ehlers-Danlos syndrome (ORPHA:1899, very frequent)
- CNOT3 (CCR4-NOT transcription complex subunit 3): intellectual developmental disorder with speech delay, autism, and dysmorphic facies (OMIM:618672, 1/16)
- ANKRD11: 16q24.3 microdeletion syndrome (ORPHA:261250, occasional)
- ATRIP: Seckel syndrome (ORPHA:808, frequent)
- COL2A1: Spondyloperipheral dysplasia-short ulna syndrome (ORPHA:1856, occasional); Spondylometaphyseal dysplasia, Schmidt type (ORPHA:93316, frequent)
- KDM6A: Kabuki syndrome 1 (OMIM:147920, 3/3)
- MAU2: Cornelia de Lange syndrome (ORPHA:199, occasional)
- MATN3: Multiple epiphyseal dysplasia type 5 (ORPHA:93311, very frequent)
- CCT3: neurodevelopmental disorder with speech or visual impairment and brain hypomyelination (OMIM:621034, 1/1)
- MYH7: Classic multiminicore myopathy (ORPHA:324604, occasional)
- USP9X: X-linked female restricted facial dysmorphism-short stature-choanal atresia-intellectual disability (ORPHA:480880, occasional); intellectual developmental disorder, X-linked 99, syndromic, female-restricted (OMIM:300968, 8/17)
- PIGY: Hyperphosphatasia-intellectual disability syndrome (ORPHA:247262, occasional); hyperphosphatasia with impaired intellectual development syndrome 6 (OMIM:616809, 2/2)
- ZFX: intellectual developmental disorder, X-linked, syndromic 37 (OMIM:301118, 1/18)
- CTBP1: Wolf-Hirschhorn syndrome (OMIM:194190, occasional)
- INPP4A: neurodevelopmental disorder with growth impairment, quadriparesis, and poor or absent speech (OMIM:621354, 1/1)
- KCNK4: facial dysmorphism, hypertrichosis, epilepsy, intellectual/developmental delay, and gingival overgrowth syndrome (OMIM:618381, 1/3)
- TRPV4: scapuloperoneal spinal muscular atrophy, autosomal dominant (OMIM:181405)
- SNORD116-1: Prader-Willi syndrome (OMIM:176270, 27/90)
- TRPS1: Trichorhinophalangeal syndrome type 2 (ORPHA:502, occasional)
- IRX5: craniofacial dysplasia - osteopenia syndrome (OMIM:611174, 4/4)
- PRDM5: Brittle cornea syndrome (ORPHA:90354, occasional)
- PUF60: 8q24.3 microdeletion syndrome (ORPHA:508488, occasional)
- UFSP2: hip dysplasia, Beukes type (OMIM:142669); Hip dysplasia, Beukes type (ORPHA:2114, very frequent)
- FEM1B: neurodevelopmental disorder with behavioral, ear, and skeletal abnormalities (OMIM:621263, 1/5)
- HEATR3: Diamond-Blackfan anemia 21 (OMIM:620072, 1/6)
- ADAMTSL2: Geleophysic dysplasia (ORPHA:2623, occasional)
- CEP152: Seckel syndrome (ORPHA:808, frequent)
- RAP1B: thrombocytopenia 11 with multiple congenital anomalies and dysmorphic facies (OMIM:620654, 1/2)
- CRELD1: Jeffries-Lakhani neurodevelopmental syndrome (OMIM:620771, 1/18)
- MKRN3-AS1: Prader-Willi syndrome (OMIM:176270, 27/90)
- RNU5B-1 (RNA, U5B small nuclear 1): neurodevelopmental disorder with seizures and joint laxity (OMIM:621302, 1/1)
- COL10A1: Metaphyseal chondrodysplasia, Schmid type (ORPHA:174, frequent)
- HSPG2: 1p36 deletion syndrome (ORPHA:1606, occasional); Schwartz-Jampel syndrome (ORPHA:800, very frequent)
- CENPE: Seckel syndrome (ORPHA:808, frequent)
- GNS: mucopolysaccharidosis type 3D (OMIM:252940, 1/3)
- KDM6B: neurodevelopmental disorder with coarse facies and mild distal skeletal abnormalities (OMIM:618505, 2/2)
- AXIN1: craniometadiaphyseal osteosclerosis with hip dysplasia (OMIM:620558, 5/6)
- ATP6V1E1: autosomal recessive cutis laxa type 2C (OMIM:617402, 2/3)
- TFE3: intellectual developmental disorder, X-linked, syndromic, with pigmentary mosaicism and coarse facies (OMIM:301066, 1/5)
- CASZ1: 1p36 deletion syndrome (ORPHA:1606, occasional)
- PIK3CA (phosphatidylinositol-4,5-bisphosphate 3-kinase catalytic subunit alpha): CLOVES syndrome (ORPHA:140944, very rare)
- DDB1: White-Kernohan syndrome (OMIM:619426, 1/8)
- NIN: Seckel syndrome 7 (OMIM:614851, 2/2); Seckel syndrome (ORPHA:808, frequent); Microcephalic primordial dwarfism, Dauber type (ORPHA:319675, frequent)
- WNT5A: Autosomal dominant Robinow syndrome (ORPHA:3107, occasional)
- MECOM: Radio-ulnar synostosis-amegakaryocytic thrombocytopenia syndrome (ORPHA:71289, occasional)
- COG6: COG6-congenital disorder of glycosylation (OMIM:614576, 1/7)
- CEP63 (centrosomal protein 63): Seckel syndrome (ORPHA:808, frequent)

Further genes annotated to more specific terms (65):
ABCC9, ACTA1, AHDC1, ALDH18A1, ALDH3A2, ATP6V0A2, CHRM3, CLCN3, CLTCL1, COL12A1, COL3A1, COL5A2, COL6A3, CUL7, DHODH, DNAJC21, DST, ECEL1, EYA1, FBLN1, FHL1, FIG4, GEMIN4, GPC3, GPC4,
HACD1, HDAC4, IARS2, ITGA7, KAT6B, KIF22, LONP1, LRP1, MAP3K20, MAP3K7, MKKS, MYL2, NAA10, NSDHL, OBSL1, PAFAH1B1, PLOD1, PORCN, PPP2R5D, PTRH2, PYCR1, RBMX, RECQL4, RYR1, SCN4A,
SHROOM4, SIX1, SKOR2, SNRPB, TBCD, TBX15, TELO2, THRA, TPM2, TPM3, TSHZ3, UBE3B, WNT7A, YWHAE, ZIC3
